Organism: Homo sapiens
Source: CellMarker 2.0
Tissue: Colon
Condition: normal

Marker genes (3):
- CA1 (carbonic anhydrase 1): experiment (PMID 32561494)
- CEACAM1 (CEA cell adhesion molecule 1): experiment (PMID 32561494)
- GUCA2A (guanylate cyclase activator 2A): experiment (PMID 32561494)

Cell type: Coloncyte, Colon
Papers: Decreased Colonic Activin Receptor-Like Kinase 1 Disrupts Epithelial Barrier Integrity in Patients With Crohn's Disease. Cellular and molecular gastroenterology and hepatology 2020 (PMID 32561494)
